# Clk (Clock)

Organism: Drosophila melanogaster
Source: TransmiR v3, literature

Activated microRNAs (2):
- dme-mir-276a: S2 cells, Luciferase reporter assay; PMID 33337563
- dme-mir-276b: S2 cells, Luciferase reporter assay; PMID 33131172
